ZNF518B (zinc finger protein 518B)
Homo sapiens, ChEA3 tissue library, upper GI

Content: genes co-expressed with the factor in samples of this tissue

Co-expressed genes (300):
PWWP3B, CDON, USP8P1, RP11-326E7.1, NMNAT1P1, RPS3AP30, RP11-93K22.1, WDR35, DIXDC1, RP1-309K20.6, CADPS2, SKP1P1, TM2D1, RP11-188C12.2, PLPPR4, EID2B, FABP5P10, ADGRA3, BLTP1, GNAI1, OTOG, FLRT1, LEPROTL1, SEMA4D, ARHGAP10,
MYH7B, PCDHGC5, MAN1A2, EDNRB, CNN3, LIMCH1, FABP5P1, SLC12A8, NRROS, MED13, HSD17B2, RPL23AP83, RRM2B, H3C9P, AC138517.4, MAPRE3, SACS, RBM22, HIPK1, AGTR1, RP5-972B16.2, LAMA4, BDH2P1, RP5-1119A7.11, YME1L1P1,
RP11-261C10.8, DYNLL1P3, EPDR1, AP000654.5, OPCML, DCHS1, CPLANE1, DNAJC19P9, RP11-972K6.1, FKBP4P6, ASIP, RP11-1217F2.9, IGHV3-13, ABCA1, SPATA25, MAN1A1, CTAGE9, AC005534.6, RP11-849F2.10, GPSM3, STC1, LIN28B, RP11-320L11.2, GFRA1, BANF1P3,
RGS7BP, MEFV, RAB4A, RP11-760D2.13, TNKS2, RPL23AP46, KCNH7, PGAM4, TCEAL7, EEF1GP1, RPS3P7, CCDC102B, RP11-231N9.1, TPBG, VWC2, DCLK3, CPSF7, SLC1A7, COL4A6, IGSF10, SPHAR, KRT18P4, SEMA5A, MTUS2, GUCY1A2,
PLAAT5, LIPJ, ACBD3, IPO7P2, SUDS3P1, BBS1, CTD-2192J16.24, SMAD4, PAIP2B, TSC22D1, RAB43P1, COL4A5, RANBP17, PTGIS, RHOBTB1, PRMT8, RP11-64B16.2, NXPH3, UBE2Q2P6, RASA1, KCTD12, PNRC2P1, LIFR, LIN7A, DNAJC17,
HRCT1, HTR7P1, RPL34P21, AC009965.1, RP11-231C18.3, PELI1, RP5-1136G2.1, CMTM5, FAM216B, ADGRL3, AEBP1, NEDD8-MDP1, LYSMD4, RP11-544O24.2, SPDYE20P, RP11-136C24.1, RP11-468E2.2, PCDHGA12, ZNF69, TYR, IFTAP, AC010886.2, RP11-795F19.5, KRT8P39, LNPEP,
INSRR, PANK3, AC009065.1, PGM1, TOR1AIP1, MSL2, PDE3A, SNRPGP8, YWHAZP3, TPPP, PDE5A, RP3-354N19.3, SLC25A27, DIRAS3, PRLR, AP000620.1, RP1-228P16.1, FBXO30, RP11-302B13.5, OPN1SW, CTNND2, CTD-2410N18.1, ZSCAN31, CH507-9B2.9, RPL9P5,
ZNF322P1, FLT1, CLEC4D, JPH1, CH17-60O17.11, IGHVII-44-2D, SEMA3E, ACADM, EXOC6, HACE1, ZNF766, ZNF717, SHLD2P2, CCDC148, DMTF1, USP44, MIB1, BCL2, ZNF334, SDE2, SPON1, TTC16, CCDC191, RP11-51L5.5, TP53,
TOP2B, BRD2, TMEM64, PMS2P6, AC005086.2, ACTR10, ITGA9, FAT4, PIK3R1, ATP2B4, CHIA, HELZ, ZNF563, MARF1, C21orf91, TNFSF12-TNFSF13, TREML2, ATP11B, PJA2, LMF1, SYNE1, PDGFRA, RP11-467M13.3, NOTCH2, CLEC4G,
MARK1, RP11-644F5.10, ENO4, KANSL1, RP1-182O16.1, PLN, C2CD5, MTCO3P22, GDAP2, MBTD1, MAP2K4, AL645728.1, RP11-266I3.1, PACRGL, RIMBP3C, TRIM2, RPL7P59, PNMA8A, RP11-397P13.7, CCDC93, FRAS1, TECTA, HECTD1, CNTN3, RIMS3,
KLF9, APLF, VAMP4, RP11-648L3.1, FAT3, MMD, RBM7, FBXO32, SDAD1P1, CTD-2192J16.17, LRP6, RPL35P3, SMAD5, SIGLEC11, MEF2D, BLK, AC092638.2, FGD4, EPHA3, RPL4P5, RAB3C, ETS1, B4GALT6, ANKRD36, TMEM218,
F8, TNIK, ASPRV1, PRR32, GUSBP1, DAPK1, DNAI3, DIP2C, HDAC8, KB-1683C8.1, SLC9A9, OR5T3, NTAN1, FDX1P1, FBN2, ERCC6L2, HOXA2, ATM, RTL1, SLC39A12, DDX55P1, RP11-760D2.7, MRPL51, NID1, FRY
